Disease: familial adult myoclonic epilepsy
Species: Rattus norvegicus
Database: Rat Genome Database disease ontology annotations
Description: An adolescence-adult electroclinical syndrome characterized by adult-onset cortical myoclonus typically first seen as tremulous finger movements and myoclonus of the extremities.
Identifier: DOID:0111689
Synonyms: BAFME; benign adult familial myoclonic epilepsy; benign adult familial myoclonus epilepsy; FAME; familial cortical myoclonic tremor and epilepsy; FCMTE
Parent terms: is a adolescence-adult electroclinical syndrome; is a Myoclonic Epilepsies
Child terms with annotated genes: familial adult myoclonic epilepsy 1 (1); familial adult myoclonic epilepsy 5 (1); familial adult myoclonic epilepsy 2 (2); familial adult myoclonic epilepsy 4 (1); familial adult myoclonic epilepsy 7 (1); familial adult myoclonic epilepsy 3 (1); familial adult myoclonic epilepsy 6 (1)
Evidence codes: ISO sequence orthology

Genes annotated directly (1):
- Yeats2 (YEATS domain containing 2): ISO from ClinVar PMID:25741868

Further genes annotated to more specific terms (7):
Adra2b, Cntn2, Marchf6, Rapgef2, Samd12, Stard7, Tnrc6a
